Kinase: STK11 (serine/threonine kinase 11)
Organism: Homo sapiens
Source: KEA3, PhosD.All library
Content: substrates predicted by PhosD

Predicted substrates (291):
RAVER1, ARHGEF6, CBL, KIF13B, TRIM33, DAB2IP, ABR, ULK1, AKT1, TBC1D1, TEC, LYN, EPHA3, ERBB4, VRK2, BMX, FXR2, ELAVL1, MAST1, MTHFSD, FRK, ACVR1B, TRIM39, NCOA3, WEE1,
RUNX3, RAF1, MAPK3, HNRNPUL1, TRIM62, EPHA2, HNRNPK, CAMK2A, SNTB2, CSNK1D, TAOK1, CHEK1, TRIM28, LEMD3, CDK8, IRS4, VASP, RPS6KB1, TGFBR1, RUNX2, SMAD5, RANBP3, PIAS1, HIPK3, TP63,
MAPK10, RASGRF1, DAPK3, SQSTM1, AURKA, MAPK1, EWSR1, PRKACA, RPS6KA5, SMAD1, PDGFRA, GRK3, PRKDC, AFDN, HNRNPH1, TTK, RNPC3, CCAR1, CPSF7, GSK3B, TWIST1, PRKCI, HIPK2, KSR1, TP53,
PCBP1, SMAD2, HNRNPM, STAT6, SGK1, DDX1, STK4, PRKCD, PLK1, MARK3, TCF12, PIAS3, SMAD9, SPTBN1, TWIST2, CHEK2, MARK2, CDK1, IRAK2, MAP3K1, APTX, IRF3, SMAD7, PTK2B, STK11,
TFEB, TP73, SAFB2, BRSK1, MAST3, LCK, RELA, HNRNPU, CDK9, SIK1, DOCK9, MARK4, RPS6KA3, ATM, PLEKHA4, AXIN1, ASH2L, RNF123, NUMB, TNRC6B, CDK5, NUCLEOLIN, MTOR, ABL1, U2AF2,
ACVR1, EIF2AK2, USP13, RALYL, CAMK4, MELK, ARHGEF2, EGFR, PLK3, ATR, PIK3CA, IRS1, PRKAA2, STK16, TFEC, SNRNP70, PABPC1, MYC, HUWE1, DAPK1, MDC1, RPS3, NLK, PIAS2, PKN2,
TP53RK, NEK6, CSNK2A1, KHDRBS1, RANBP2, RAD23A, SMAD6, PRKCG, EPM2A, MAPK8, ECT2, SMAD3, RYK, PTPN14, HNRNPA2B1, SNIP1, PIM1, PIAS4, CSNK1A1, MAP3K7, PRKAA1, PHKG2, TRIP4, PTEN, GAB1,
SRPK2, MAST2, CDK2, CAMK1D, SREBF2, PSPC1, SIK2, LATS1, SNRK, TFAP4, SOS1, INSR, ARHGEF17, HNRNPA3, OLIG1, G3BP1, FMR1, EEF2K, TBC1D4, IGF2BP1, RPL23A, MAP2K6, GTF2H1, MAPK11, HIPK1,
NFKB1, SRPK1, PREX2, CDC14B, TRRAP, G3BP2, FUS, STRADB, PRKCQ, UBE2K, BRSK2, MAPK14, IGF1R, CHUK, MAPK9, CDK4, MYH9, CAMK2G, TNK2, NUAK1, TRIM59, NCOA2, SAFB, AURKB, RUNX1,
XRCC6, NUB1, PRKCE, SRSF5, CILK1, TFE3, SRSF1, BTK, CAMK1, TSN, MITF, PIK3CG, NUAK2, IRF7, HNRNPF, PHLPP1, ENAH, CSNK2A2, MCF2L, CSNK1E, MYOCD, STRADA, PBK, CLK3, ROCK1,
HNRNPA1, PPARGC1A, MARK1, TTBK2, IKBKE, PRKD1, AMHR2, SREBF1, TRIM27, HIF1A, SF3B2, IKBKB, RNF39, ARHGAP26, BCR, MAPK7, GAB2, EPB41L5, CDK7, NCOA1, IGF2BP3, PDGFRB, EPHB1, RPS24, SMAD4,
PML, RANBP9, MAPKAPK5, MAP3K3, VRK1, TRIM24, PRKCB, DUSP26, PRKCA, CRBN, PPP1R8, CERT1, DAB2, SRSF11, PTK2, SRC
